phosphatidylserine binding
Arabidopsis thaliana, Gene Ontology annotations

Binding to phosphatidylserine, a class of glycophospholipids in which a phosphatidyl group is esterified to the hydroxyl group of L-serine.

Identifier: GO:0001786
Parent terms: is a phospholipid binding; is a anion binding; is a modified amino acid binding
Aspect: molecular function
Evidence codes: IBA biological aspect of ancestor; IDA direct assay

Genes annotated directly (2):
- ERD10 (Dehydrin family protein): enables, IDA PMID:18359842
- ERD14 (Dehydrin family protein): enables, IDA PMID:18359842

Genes annotated directly: enables, IBA (8):
- ANNAT4 (annexin 4)
- ANN5 (annexin 5)
- ANNAT1 (annexin 1)
- ANNAT2 (annexin 2)
- ANNAT3 (annexin 3)
- ANNAT7 (annexin 7)
- ANN6 (annexin 6)
- ANNAT8 (annexin 8)
